# positive regulation of cell proliferation by VEGF-activated platelet derived growth factor receptor signaling pathway

Organism: Homo sapiens
Source: Gene Ontology annotations
Aspect: biological process
Evidence codes: IDA direct assay; IEA electronic annotation

The series of molecular signals initiated by vascular endothelial growth factor (VEGF) binding to a platelet-derived growth factor receptor (PDGFR) on the surface of a cell, which activates or increases the frequency, rate or extent of cell proliferation.

Genes annotated directly (3):
- VEGFA (vascular endothelial growth factor A): involved in, IDA (occurs in mesenchymal stem cell) PMID:17470632
- PDGFRA (platelet derived growth factor receptor alpha): involved in, IDA (occurs in mesenchymal stem cell) PMID:17470632; IEA
- PDGFRB (platelet derived growth factor receptor beta): involved in, IDA (occurs in mesenchymal stem cell) PMID:17470632; IEA

Identifier: GO:0038091
Synonyms: positive regulation of cell proliferation by VEGF-activated platelet derived growth factor receptor signalling pathway; positive regulation of cell proliferation by VEGF/PDGFR signaling pathway
Parent terms: is a positive regulation of cell population proliferation; is a VEGF-activated platelet-derived growth factor receptor signaling pathway
